GO term: type 1 cannabinoid receptor binding
Species: Rattus norvegicus
Database: Gene Ontology annotations
Description: Binding to a type 1 cannabinoid receptor.
Identifier: GO:0031718
Parent terms: is a cannabinoid receptor binding
Aspect: molecular function
Evidence codes: IBA biological aspect of ancestor; IEA electronic annotation; IPI physical interaction; ISO sequence orthology

Genes annotated directly (1):
- Cnrip1 (cannabinoid receptor interacting protein 1): enables, IPI with Cnr1 PMID:17895407; IBA; IEA; ISO
